Regulator: CCNT2 (cyclin T2)
Species: Homo sapiens
Database: RegNetwork

Targets (192):
ABCB4, ABHD5, ACTB, ADARB1, ADH6, AGT, AKR1C1, ALDOC, ANK1, ANKRD30BL, AOC3, APOH, ARHGEF10L, ASGR2, ASIC4, ASPSCR1, B3GALT4, BCR, BHLHE40, BRCA1, C1R, CA5A, CACNA2D4, CCDC116, CCL14,
CD7, CEACAM1, CEMIP, CES1, CIDEB, CLCN6, COL9A3, CPN2, CPVL, CRKL, DCAF11, DDAH2, DDIT4, DGCR8, DHRS13, DHRS2, DLK1, DNAJB1, DNAJB2, DPEP1, DYNC1H1, EBI3, EDN1, EGR1, ELOVL2,
ERBB3, ESYT2, ETFB, ETV4, FABP1, FABP3, FAM174C, FAM3C, FAM78A, FASTK, FGFR3, FGL1, FMO5, FN1, FOXA2, FREM1, G6PC1, GLB1, GNB1L, GP1BB, GPX2, GSE1, HEPACAM, HERC1, HIRA,
HLF, HNMT, HP, HSP90AB1, HSPA1A, HSPA1B, HYAL1, IER5, IGSF1, IL13RA2, INSIG1, INSIG2, ISM2, ITGA5, ITIH2, ITPR1, JUND, KDM7A, KDM7A-DT, KLF10, KLHL21, KLHL22, LBH, LBR, LEAP2,
LGR5, LINC00910, LINC01003, LIPC, LRRC32, LSR, LYL1, LYZ, LZTR1, MALAT1, MAPK1, MOGAT2, MRPL40, MST1, MTHFR, MTTP, MYO7A, NAMPT, NEAT1, NEK3, NEK6, NFE2, NFE2L2, NKD1, NOTUM,
NR1D2, NUP214, OAZ1, OPTN, PCSK6, PDGFRB, PECR, PHF19, PI4KA, PIM1, PMF1, PPIL2, PPM1F, PPOX, PRAME, PRAME-AS, PRKAR2B, PSMG1, PTGS1, QKI, RANBP1, RBPJ, RHBG, RHOBTB3, ROCK1P1,
RTL10, SDE2, SDF2L1, SELENOP, SEPTIN5, SERPINF2, SGK1, SLC13A5, SLC25A1, SLC27A2, SLC2A5, SLC39A5, SLC40A1, SNAP29, SNHG32, SOAT2, SQSTM1, SULT1A1, SULT1A2, SULT1A4, SULT2A1, SYPL1, TANGO2, TCF12, TESC,
THAP7, THAP7-AS1, TMEM37, TP53BP2, TRIM50, TRMT2A, TTC39B, TTR, UBC, USP20, VAPA, VARS1, VEGFA, WASL, YDJC, YPEL1, ZIM2
